Gene list: Short femoral neck
Species: Homo sapiens
Database: Enrichr library DisGeNET
Set type: genes associated with a disease
Resource: https://www.disgenet.org

Genes (26):
B3GALT6, BMPR1B, CANT1, CFAP410, CHD4, CHST3, COL2A1, COMP, CTC1, DDRGK1, FGFR3, FN1, IFT140, IHH, MATN3, MMP9, NANS, PEX5, POC1A, POP1, RSPRY1, RUNX2, SHOX, SLC39A13, TRAPPC2,
TRPV4
